phosphatidylethanolamine lysophospholipase A1 activity
Rattus norvegicus, Gene Ontology annotations

Catalysis of the reaction: a 1-acyl-sn-glycero-3-phosphoethanolamine + H2O = sn-glycero-3-phosphoethanolamine + a fatty acid + H+.

Identifier: GO:0120559
Synonyms: phosphatidylethanolamine lysophospholipase A1-type activity
Parent terms: is a lysophospholipase A1 activity
Aspect: molecular function
Evidence codes: IEA electronic annotation

Genes annotated directly (3):
- Abhd12 (abhydrolase domain containing 12, lysophospholipase): enables, IEA
- Aspg (asparaginase): enables, IEA
- Pnpla7 (patatin like domain 7, lysophospholipase): enables, IEA
